# Hypertrophic disorder of skin, unspecified

Organism: Homo sapiens
Source: DisGeNET, all sources
Class: Disease or Syndrome

Score below 0.1, mostly text-mined (62):
FOXO3, IGF1, MYBPC3, MIR23A, AKT1, ANG, ANXA6, CACNA1C, CDC42, CRK, MAPK14, CTF1, CYLD, DSC2, DSG2, EDN1, ESRRG, EZH2, HDAC2, IGF2, IL6, ILK, SMAD1, MMP13, MYH6,
NAGLU, PIN1, PLN, POU4F2, MAPK1, MAPK3, MAPK8, PTEN, PTPN11, REST, SLC2A4, SUMO2, TRAF6, TRPC3, VEGFA, AIMP2, GRAP2, HDAC4, AHSA1, AKAP13, DUSP12, BRD4, RNF19A, POLDIP2, PRKAG2,
GDE1, NDRG2, FSD1, PPP1R2C, FSD1L, UBASH3B, MYOCD, FBXO32, ZKSCAN4, MIR135B, MIR340, MIR20B

UMLS: C0263630
